Transcription factor: MESP2 (mesoderm posterior bHLH transcription factor 2)
Species: Homo sapiens
Database: ChEA3 tissue library, endocrine glands
Content: genes co-expressed with the factor in samples of this tissue

Co-expressed genes (300):
RP11-175P19.2, TCAIM, RPL7P41, LINC00265-2P, FANCL, SKP1P1, FOXR1, PROZ, CTD-2510F5.6, RP11-139K1.2, RP11-439E19.6, RP11-466C23.5, RBMXL2, GLULP3, MTND6P7, FGL1, RP11-364P2.2, RP11-501C14.7, HPRT1, SYF2P2, HESX1, RHOXF1, SIGLEC29P, ZNF479, RP1-121G13.3,
WDR45BP1, KRTAP4-11, ETV7, PRELID3BP3, LGALS9B, RPL29P11, WBP1LP7, ADGRE4P, PRSS46P, GPR84, RAB1A, CD200R1, UBE2V2P2, TMIGD3, RP11-136I14.3, AC002056.3, UBE2Q2P6, AC015688.3, SPIC, CD200R1L, RPL7L1P9, MIA-RAB4B, OXSM, AC069154.4, RP4-595K12.2,
RP11-1195F20.7, MTND1P11, CTD-2370N5.3, BANF1P4, AC005017.2, HSPE1P27, HPGDS, DCLRE1CP1, PIP5K1P2, HMGB3P23, CTD-2311A18.1, RPL31P12, SEPTIN7P5, RP11-814E24.3, HNMT, MSTO1, TKTL1, LRRC39, AC012065.5, SIGLEC14, RP11-467H10.1, CXCR2P1, PPATP1, RARS1P1, EIF4BP5,
LYSMD2, GPBAR1, GABRA6, CT45A7, RPL21P44, EBI3, DAB2, RP3-497J21.1, PWP2, SUPT20HL2, RP5-1009N12.1, RP11-444J21.2, CTD-2139B15.1, AVP, AL031601.4, OR2T2, HK3, RP11-534I8.1, ZRSR2P1, CH17-13I23.1, PRTFDC1, GTF2H2C_2, RP11-545M17.3, RP4-717M23.2, RP11-82O19.2,
GLRA2, GSTP1P1, AC074141.1, SNX19P1, FEZ1, TASL, SIGLEC9, P2RY10BP, MTCO1P17, C22orf42, FOLR2, FCGR3A, RPSAP2, GNGT2, RP11-40B20.1, AC092568.1, DUTP8, OR2AF1P, OR10AE1P, RP11-458I7.1, MDH1, CDC27P3, HNRNPA1P31, RPSAP60, NPM1P17,
KBTBD7, NTAN1P2, RP11-459A10.1, SIGLEC12, RP11-157J24.1, EIF4A1P6, ODF1, ITIH6, RPL18AP7, COX7CP1, ZDHHC11, VN1R71P, HMGB1P3, RP11-274B18.3, OXT, DOK2, RPL35P6, HNRNPA3P4, CCN6, RNASE1, RP11-1319K7.1, RP11-195E2.2, KRT8P41, AC007383.6, RP11-410L14.1,
NUDT16L2P, RPL7P16, CTD-2537I9.19, RNFT1P3, VDAC1P10, NCK1, AC104634.3, CEACAM4, PP2D1, RPL36AP10, OFCC1, CT45A10, RP1-95L4.3, GAGE12E, ELMO2, NRBF2P3, LILRA2, OR5M11, OR5K2, CIR1P2, SLC15A5, TMEM14DP, HACL1, NME9, TMF1P1,
PBDC1, KCNE1, CRYBB1, SNHG28, IFNW1, IRF8, TAS2R31, CCSAP, RP11-555K12.1, RP11-231P20.6, RTP1, RP1-152L7.9, RP11-561N12.2, AC104306.4, OR4B2P, RP11-643N23.1, DSTNP4, C1QL3, NACAP6, RPL30P11, RP1-276J11.3, KRT18P26, AC083863.5, MTND2P20, JKAMPP1,
OR52S1P, RP11-1315F8.2, RPL7P60, OR10AA1P, PHB1P19, RP11-497K15.1, APBB1IP, RP11-62E14.2, RAB40AL, OR6C6, CTD-2335O3.2, RP4-630J13.1, HAVCR2, ST6GALNAC4P1, RUBCNL, RP11-107P7.6, RP4-756H11.5, RP11-1081L13.3, AC135999.2, KRT8P48, CTB-25J19.1, HAUS1P3, DNAJA1P4, APOO, RP3-419C19.2,
RAP2B, ARL2BPP4, KRTAP4-7, RP11-415D17.1, OR7E162P, ARHGAP25, RP11-547L9.1, RPS12P2, HSF2BP, TBX19, OR10W1, AC097523.1, CDCA4P2, GIMAP1, SNRPCP4, R3HCC1, ABCA11P, ZNF679, RPL22P11, CTSL3P, SEC24C, RP11-507K13.4, PHB1P7, CT47B1, RP11-759A9.2,
MTND4P21, MMD, RP11-215D10.1, RPL7L1P1, MAPK6P4, LAGE3P1, OSBPL11, ITSN1, RPL3P9, HIKESHI, LEKR1, LILRB2, MROH9, GABRA4, PSMA3P1, ZNF75D, GAPDHP36, WASF4P, RP11-642D6.1, CEBPE, RPL35AP3, RP11-566K19.9, RP11-3J10.7, CMKLR1, CTA-246H3.11,
VNN1, C1orf162, CYP2A6, RBM22P13, WI2-89927D4.1, HMG20A, CEACAM21, AC006028.11, PRPS1L1, CTD-2014B16.1, LIPT1P1, RP11-1217F2.22, CTB-158E9.2, NPM1P36, KRT18P3, CNPY1, CTBS, ORMDL1, RP11-302B13.1, ARFGAP3, IGSF21, CYP2T1P, RP11-139E19.2, RPL7P51, ATG4C
